# ZNF215 (zinc finger protein 215)

Organism: Homo sapiens
Source: ChEA3 tissue library, urinary
Content: genes co-expressed with the factor in samples of this tissue

Co-expressed genes (300):
ESCO2, MTBP, MEIOC, TBC1D31, WDR12, CCDC150, CENPL, CHEK2, TTF2, ZNF567, SGO2, CEP57L1, NAA25, GTF2H2, FANCD2, POLQ, ZYG11A, CEP76, SKA1, AUNIP, EXOSC2, CPSF2, NEU3, ZSCAN12, ZGRF1,
ZRANB3, MMS22L, QTRT2, FBXO22, HAUS3, MCM8, DDX18, MPHOSPH9, DNAJC24, FERRY3, COA7, SGTB, CCDC138, ZNF714, GSTCD, XRCC2, UBE3D, WDR76, SCO1, ZNF724, GPR63, METTL2A, ADAT2, BRIP1, ZNF530,
ZNF169, HELLS, ECT2L, ATCAY, ZNF620, ZNF283, DDX55, ZFAND4, UTP15, FANCB, WDR17, NUP35, POLN, PTCD2, RAD1, SASS6, UTP6, ORC2, FAAP24, ZNF273, ARHGEF39, GINS4, NUP43, SUV39H2, GDPD1,
TEFM, CHST6, DNA2, DTD2, DFFB, AFG2A, POLR1G, ORC6, AKAP5, DFFA, PARPBP, GTF2H3, DMC1, ZCCHC8, LCTL, PTGES3L, G2E3, BUB3, CHEK1, THOC5, SPRTN, ELMOD1, CWF19L1, WDR62, FANCM,
TEX10, HSPA4L, FCF1, ZNF639, CENPK, RPGRIP1L, SLC24A4, ZNF829, DNTTIP2, AIRIM, ABHD1, FAM216A, MTARC1, QRSL1, ZNF584, TADA2A, RP3-468K18.6, NUP155, RP11-586D19.1, GMPS, PRR19, SYCP2L, GTPBP10, DBF4B, CENPI,
LRRC37A9P, CASP16P, HBS1L, SLITRK5, GEN1, CTB-134H23.3, SMYD4, MTO1, TRIM59, COPS7B, ECD, SLC25A21, CCDC144CP, POLR3A, C12orf43, CENPP, RPL7L1, KIF18A, PDE12, CHRNA5, LRRTM4, EDRF1, RPS6KB1, ZNF589, TCEANC2,
ME2, RFT1, MED18, KCTD19, XPO1, NME6, AMD1, TRNAU1AP, RP11-809N15.3, NKAP, RAD51C, POLR2D, ECT2, TSSC2, UMPS, PTBP2, DNAH14, ZBTB24, NAA15, NUP42, ELOCP33, ZNF230, KIF14, CEP43, FAXC,
ATP6V0A2, ZKSCAN5, HYCC1, LINC02210, DNAAF10, IFT56, SCAI, STIL, ZC3H14, FIRRM, CACNB4, ANAPC1, TERB1, IZUMO2, GINS1, ZNF157, ISG20L2, DDIAS, NANP, RP11-111M22.2, CEP97, SEMA4F, RRP15, OGFOD1, NLRP12,
SLC26A8, KNTC1, NANOGP1, BEND2, ACBD7, DGKE, TM2D3, ZNF843, CRIPTO3, EIF4E, TEX15, RBM28, LRRC34, POLA1, MRPL30, OR7D2, SLC19A4P, BLOC1S6, ASB18, PAXIP1, CA6, DBR1, NVL, MTPAP, BLM,
HARBI1, ZNF461, CNOT10, CTRC, ZBTB3, ZNF556, RP11-624J6.2, ZNF674, PIGL, CCDC27, RAD18, GTF3C3, DRAXIN, MAPKAPK5, TUBD1, RP11-77H9.1, NUDCD2, ZNF234, HMGB1P8, CEP295, ZNF382, KNL1, SPC24, UBXN2A, DAND5,
NOM1, PCDHA9, TAS2R46, CHRNA3, RAD51D, TMEM108, NEK2, ANAPC5, ZBTB8B, ZNF70, S100PBP, TTLL7, INTS7, SVOP, PRSS40A, AC105339.1, EMC3-AS1, AP4S1, STEEP1, SEH1L, ZNF280C, CHORDC1, RP11-266L9.1, WDR3, NUBPL,
TTL, CRX, SEPTIN14P12, TRUB2, SNIP1, ZKSCAN8P1, CTC-539A10.7, CLCC1, CDHR4, RPL29P25, TIPIN, GUF1, ZNF850, CCDC163, CCDC18, FRMD5, CCDC142, CEP78, TMEM239, CSTL1, ZNF483, CACNG8, PSMG4, ZNF765, THUMPD2
